microRNA: hsa-miR-92b-3p (part 3 of 3)
Species: Homo sapiens
Database: DIANA-TarBase v9

Targets supported by HITS-CLIP, PAR-CLIP, continued:
REV3L, REXO1, RFC3, RFC4, RFFL, RFWD3, RFX7, RGL1, RGP1, RGS16, RGS17, RGS3, RHOT1, RHOU, RHPN2, RIC1, RIC8A, RICTOR, RIF1, RIMOC1, RIN2, RINT1, RIPK4, RIPOR2, RLF,
RMC1, RNF103, RNF11, RNF121, RNF130, RNF135, RNF138, RNF139, RNF141, RNF144A, RNF150, RNF157, RNF19A, RNF216, RNF4, RNF40, RNMT, RO60, ROCK2, ROR1, RORA, RP2, RPA1, RPAP2, RPE,
RPL14, RPL22L1, RPL23, RPL27, RPL28, RPL31, RPL35, RPL37, RPN2, RPP14, RPRD2, RPRM, RPS14, RPS6KA3, RPS6KA4, RPS6KB1, RPS6KC1, RPSA, RRBP1, RREB1, RSBN1, RSF1, RTF1, RTN4RL2, RUBCN,
RWDD1, RXRB, S100A10, S100A14, S100A2, SAC3D1, SACK1D, SACM1L, SAFB2, SALL4, SAMTOR, SAP18, SAR1A, SARAF, SARS1, SASH1, SBF2, SBNO1, SC5D, SCAF11, SCAI, SCAMP1, SCAMP5, SCAPER, SCARB2,
SCD, SCMH1, SCML2, SCN8A, SCYL3, SDAD1, SDC1, SDC3, SDC4, SDE2, SEC11A, SEC16A, SEC24A, SEC24B, SEC24C, SELENON, SELENOT, SEMA3C, SEMA3F, SEMA4C, SEMA7A, SENP6, SEPHS1, SEPTIN10, SEPTIN2,
SERBP1, SERINC1, SERINC3, SERPINB9, SERPINE2, SERTAD3, SESN1, SESN2, SESN3, SETD1B, SETD2, SETD5, SETX, SF1, SF3A3, SF3B1, SF3B3, SFPQ, SFSWAP, SFT2D2, SFXN1, SFXN5, SGK3, SGMS2, SH3BP4,
SH3BP5, SH3GLB1, SH3KBP1, SHCBP1, SHISA5, SHLD2, SHOC2, SHTN1, SIAE, SIK1, SIK2, SIKE1, SIN3A, SIPA1L1, SIRT1, SKI, SKIL, SLAIN2, SLC10A7, SLC11A2, SLC12A5, SLC17A5, SLC17A6, SLC1A2, SLC20A1,
SLC20A2, SLC24A3, SLC25A11, SLC25A16, SLC25A25, SLC25A3, SLC25A32, SLC25A36, SLC25A39, SLC25A45, SLC25A46, SLC26A2, SLC30A1, SLC30A6, SLC30A7, SLC31A1, SLC32A1, SLC33A1, SLC35A2, SLC35A3, SLC35B2, SLC35F5, SLC38A1, SLC38A2, SLC39A6,
SLC41A1, SLC43A2, SLC44A2, SLC4A7, SLC4A8, SLC5A3, SLC6A15, SLC6A9, SLC71A1, SLC71A2, SLC7A1, SLC7A11, SLC7A2, SLC7A6, SLC9A1, SLC9A6, SLC9A7, SLCO3A1, SLCO4A1, SLF1, SLFN11, SLITRK5, SLK, SLX4, SMAD2,
SMAD3, SMAD4, SMAD5, SMARCA1, SMARCA5, SMARCD1, SMC1A, SMC2, SMC4, SMC6, SMCHD1, SMG1, SMG7, SMIM13, SMIM14, SMNDC1, SMPDL3A, SMU1, SMURF1, SMURF2, SMYD5, SNAI1, SNAPC1, SNN, SNRNP200,
SNRPC, SNRPD1, SNTB2, SNX10, SNX13, SNX18, SNX19, SNX29, SNX3, SNX8, SOAT1, SOBP, SOCS5, SOCS6, SOCS7, SOD1, SON, SORL1, SORT1, SOS1, SOX11, SOX4, SOX9, SP1, SP2,
SP3, SPAG5, SPATA2, SPATS2L, SPCS3, SPECC1L, SPEN, SPG21, SPIN1, SPINT2, SPMIP1, SPOCK2, SPPL2A, SPRED1, SPRY2, SPRY4, SPRYD4, SPTAN1, SPTBN1, SPTLC2, SPTY2D1, SQSTM1, SRCAP, SREK1, SREK1IP1,
SRGAP1, SRGN, SRP9, SRPK1, SRPK2, SRPRA, SRPRB, SRRM2, SRRT, SRSF1, SRSF10, SRSF3, SS18, SS18L1, SSB, SSH2, SSR2, SSR3, SSRP1, SSU72, ST3GAL1, ST6GAL2, STAM, STARD13, STARD3NL,
STARD7, STAT5B, STAU1, STAU2, STEAP2, STEAP3, STIL, STIP1, STK36, STK38, STK4, STOML2, STRBP, STRN3, STT3A, STT3B, STX16, STX17, STX4, STXBP1, STXBP5, STYX, SUB1, SUCLA2, SUCO,
SUGP1, SUGP2, SULF2, SUMO2, SUN1, SUPT16H, SUPT20H, SUPT4H1, SUPT6H, SURF4, SV2A, SYAP1, SYBU, SYMPK, SYNE1, SYNE2, SYNJ1, SYNJ2BP, SYT1, SYTL2, TAB2, TACC2, TAF1, TAF15, TAF5L,
TAGAP, TANC1, TANC2, TAOK1, TAOK2, TASOR, TASOR2, TBC1D10B, TBC1D20, TBC1D9B, TBCC, TBCK, TBL1XR1, TBPL1, TCAIM, TCERG1, TCF12, TCF3, TCF7L2, TCFL5, TCP1, TCP11L1, TCTN2, TCTN3, TECPR2,
TENT4A, TENT4B, TENT5C, TESK1, TET2, TET3, TEX2, TFCP2, TFDP1, TFRC, TGFB2, TGFBR1, TGFBRAP1, TGIF1, TGM2, TGOLN2, TGS1, THAP1, THBS1, THOC5, THRAP3, THSD7A, TIA1, TIAL1, TIGAR,
TIMM21, TIMM44, TIMP1, TIMP3, TJP1, TK1, TKT, TLCD5, TM7SF3, TM9SF3, TMA16, TMBIM1, TMCC1, TMED10, TMED4, TMED5, TMED7, TMED9, TMEM127, TMEM18, TMEM184B, TMEM184C, TMEM185B, TMEM205, TMEM245,
TMEM248, TMEM25, TMEM267, TMEM50A, TMEM50B, TMEM59, TMEM60, TMEM87A, TMEM9, TMEM9B, TMF1, TMOD3, TMPO, TMPRSS13, TMT1A, TMTC2, TMTC4, TMX3, TNFAIP1, TNFRSF21, TNKS, TNKS2, TNPO1, TNRC6B, TNRC6C,
TOB1, TOB2, TOMM20, TOMM70, TOP1, TOP2A, TOPORS, TOR1AIP1, TP53BP1, TP53BP2, TP53INP1, TPCN1, TPPP, TPR, TPT1, TRA2A, TRA2B, TRAF3, TRAM2, TRAPPC1, TRIAP1, TRIB1, TRIM2, TRIM28, TRIM32,
TRIM36, TRIM56, TRIM8, TRIM9, TRIO, TRIP11, TRIP13, TRMT10C, TRMT5, TRPS1, TRRAP, TRUB1, TSC22D1, TSHZ2, TSLIG3A, TSPAN1, TSPAN14, TSPAN18, TSPYL1, TSPYL2, TSPYL4, TSR1, TTBK2, TTC13, TTC28,
TTC9, TTL, TUBA1A, TUBA1B, TUBGCP3, TUBGCP4, TULP4, TVP23B, TWF1, TXLNG, TXN, TXNDC11, TXNDC15, TXNL1, TXNRD1, TYMS, TYW3, TYW5, U2SURP, UBA6, UBAP1, UBAP2L, UBE2E1, UBE2E2, UBE2G1,
UBE2K, UBE2N, UBE2R2, UBE2W, UBE2Z, UBE3C, UBE4A, UBN1, UBN2, UBQLN1, UBQLN2, UBR1, UBR4, UBR5, UBTF, UBXN1, UBXN4, UCHL1, UCKL1, UFM1, UGCG, UGP2, UGT8, ULBP2, ULK1,
UMPS, UNC45A, UNC5B, UNKL, UPF1, URB2, USF2, USO1, USP11, USP12, USP15, USP21, USP28, USP3, USP31, USP32, USP33, USP34, USP38, USP44, USP45, USP53, USP6NL, USP7, USP9X,
USP9Y, USPL1, UTP15, UVRAG, VAMP2, VANGL1, VAPB, VASH2, VCAN, VCP, VCPKMT, VEGFA, VEZF1, VEZT, VHL, VIM, VIRMA, VKORC1L1, VMA21, VMP1, VPS13A, VPS26A, VPS4B, VPS50, VSIR,
VTI1B, WAC, WAPL, WARS1, WASF2, WASL, WBP2, WDFY1, WDFY3, WDR1, WDR20, WDR33, WDR36, WDR48, WDR5, WDR6, WDR73, WDR75, WDR81, WEE1, WIPF2, WNK1, WNT2, WNT3, WNT9A,
WRNIP1, WWC1, WWP2, XBP1, XPO1, XPO4, XPO7, XPOT, XPR1, XRCC5, YES1, YIPF3, YIPF4, YIPF5, YIPF6, YOD1, YTHDF1, YTHDF2, YTHDF3, YWHAB, YWHAG, YWHAH, YWHAQ, YWHAZ, YY1,
ZBED4, ZBED6, ZBTB1, ZBTB10, ZBTB2, ZBTB20, ZBTB33, ZBTB34, ZBTB37, ZBTB4, ZBTB41, ZBTB6, ZBTB7A, ZBTB7B, ZBTB8A, ZC3H12C, ZC3H13, ZC3H14, ZC3H4, ZC3H6, ZC3H8, ZC3HAV1L, ZCCHC10, ZCCHC14, ZCCHC24,
ZCCHC3, ZDHHC20, ZDHHC21, ZDHHC5, ZDHHC7, ZEB2, ZFAND2A, ZFAND6, ZFHX3, ZFHX4, ZFP1, ZFP36, ZFP36L2, ZFP91, ZFPL1, ZFTA, ZFX, ZFYVE21, ZFYVE26, ZHX1, ZIC5, ZKSCAN1, ZMAT2, ZMAT3, ZMIZ1,
ZMIZ2, ZMYM2, ZMYM3, ZMYND11, ZMYND19, ZMYND8, ZNF10, ZNF100, ZNF101, ZNF107, ZNF121, ZNF134, ZNF140, ZNF146, ZNF148, ZNF184, ZNF207, ZNF24, ZNF253, ZNF264, ZNF267, ZNF281, ZNF282, ZNF292, ZNF304,
ZNF350, ZNF354B, ZNF362, ZNF367, ZNF385A, ZNF431, ZNF449, ZNF462, ZNF503, ZNF507, ZNF518B, ZNF532, ZNF585B, ZNF595, ZNF605, ZNF606, ZNF622, ZNF623, ZNF644, ZNF646, ZNF652, ZNF654, ZNF655, ZNF680, ZNF681,
ZNF708, ZNF711, ZNF721, ZNF749, ZNF766, ZNF770, ZNF776, ZNF780A, ZNF791, ZNF805, ZNF827, ZNF84, ZNF92, ZNHIT6, ZNRF2, ZRANB1, ZRANB2, ZSCAN25, ZSCAN26, ZW10, ZXDC, ZYG11B, ZZZ3

Targets supported by HITS-CLIP, PAR-CLIP, qCLASH (104):
- ACACA (acetyl-CoA carboxylase alpha)
- ACTN4 (actinin alpha 4)
- AKAP12 (A-kinase anchoring protein 12)
- ALDH9A1 (aldehyde dehydrogenase 9 family member A1)
- ANLN (anillin, actin binding protein)
- ARHGEF17 (Rho guanine nucleotide exchange factor 17)
- ARRDC3 (arrestin domain containing 3)
- ATP2C1 (ATPase secretory pathway Ca2+ transporting 1)
- ATP6V1E1 (ATPase H+ transporting V1 subunit E1)
- BCL2L11 (BCL2 like 11)
- BHLHE40 (basic helix-loop-helix family member e40)
- BMAL2 (basic helix-loop-helix ARNT like 2)
- BTG2 (BTG anti-proliferation factor 2)
- CD44 (CD44 molecule (IN blood group))
- CDC42BPB (CDC42 binding protein kinase beta)
- CIC (capicua transcriptional repressor)
- CLPTM1L (CLPTM1 like)
- CLTC (clathrin heavy chain)
- CTSA (cathepsin A)
- DCAF6 (DDB1 and CUL4 associated factor 6)
- DDI2 (DDI proteasomal shuttling factor 2)
- DDIT4 (DNA damage inducible transcript 4)
- DIAPH1 (diaphanous related formin 1)
- DTL (denticleless E3 ubiquitin protein ligase adapter)
- DUSP5 (dual specificity phosphatase 5)
- E2F7 (E2F transcription factor 7)
- EFR3A (EFR3 homolog A)
- EIF4A2 (eukaryotic translation initiation factor 4A2)
- EIF4G1 (eukaryotic translation initiation factor 4 gamma 1)
- EWSR1 (EWS RNA binding protein 1)
- EZR (ezrin)
- FBN2 (fibrillin 2)
- FBXO45 (F-box protein 45)
- FLNB (filamin B)
- FLNC (filamin C)
- FNIP1 (folliculin interacting protein 1)
- FPGT-TNNI3K (FPGT-TNNI3K readthrough)
- GPKOW (G-patch domain and KOW motifs)
- H3-5 (H3.5 histone)
- HIPK2 (homeodomain interacting protein kinase 2)
- HMGA2 (high mobility group AT-hook 2)
- HNRNPA2B1 (heterogeneous nuclear ribonucleoprotein A2/B1)
- ITPRIPL2 (ITPRIP like 2)
- JUN (Jun proto-oncogene, AP-1 transcription factor subunit)
- KDM2A (lysine demethylase 2A)
- KDM3B (lysine demethylase 3B)
- KIF5B (kinesin family member 5B)
- KMT2C (lysine methyltransferase 2C)
- KRT18 (keratin 18)
- LAMP1 (lysosome associated membrane protein 1)
- LDLR (low density lipoprotein receptor)
- LURAP1L (leucine rich adaptor protein 1 like)
- MCL1 (MCL1 apoptosis regulator, BCL2 family member)
- ME1 (malic enzyme 1)
- METTL3 (methyltransferase 3, N6-adenosine-methyltransferase complex catalytic subunit)
- MKRN2 (makorin ring finger protein 2)
- MT-CO1 (mitochondrially encoded cytochrome c oxidase I)
- MYO1C (myosin IC)
- NFIX (nuclear factor I X)
- NUP43 (nucleoporin 43)
- OTULIN (OTU deubiquitinase with linear linkage specificity)
- PANK3 (pantothenate kinase 3)
- PBX3 (PBX homeobox 3)
- PDAP1 (PDGFA associated protein 1)
- PDPK1 (3-phosphoinositide dependent protein kinase 1)
- PGAM1 (phosphoglycerate mutase 1)
- PIP5K1C (phosphatidylinositol-4-phosphate 5-kinase type 1 gamma)
- PITX1 (paired like homeodomain 1)
- PKDCC (protein kinase domain containing, cytoplasmic)
- PPP1R12C (protein phosphatase 1 regulatory subunit 12C)
- PRELID3B (PRELI domain containing 3B)
- PRPF40A (pre-mRNA processing factor 40A)
- PRUNE1 (prune exopolyphosphatase 1)
- PSD3 (pleckstrin and Sec7 domain containing 3)
- PTPN11 (protein tyrosine phosphatase non-receptor type 11)
- RAB11FIP2 (RAB11 family interacting protein 2)
- RBFOX2 (RNA binding fox-1 homolog 2)
- RBM27 (RNA binding motif protein 27)
- RPLP1 (ribosomal protein lateral stalk subunit P1)
- RPS20 (ribosomal protein S20)
- RRP15 (ribosomal RNA processing 15 homolog)
- SART3 (spliceosome associated factor 3, U4/U6 recycling protein)
- SDHB (succinate dehydrogenase complex iron sulfur subunit B)
- SH3PXD2A (SH3 and PX domains 2A)
- SNX6 (sorting nexin 6)
- SRSF2 (serine and arginine rich splicing factor 2)
- SYNCRIP (synaptotagmin binding cytoplasmic RNA interacting protein)
- TEF (TEF transcription factor, PAR bZIP family member)
- TLN1 (talin 1)
- TM2D2 (TM2 domain containing 2)
- TMEM33 (transmembrane protein 33)
- TNFRSF10B (TNF receptor superfamily member 10b)
- TNRC18 (trinucleotide repeat containing 18)
- TOP2B (DNA topoisomerase II beta)
- TRAPPC13 (trafficking protein particle complex subunit 13)
- TSC22D2 (TSC22 domain family member 2)
- TXLNA (taxilin alpha)
- UBE2Q2 (ubiquitin conjugating enzyme E2 Q2)
- UTP3 (UTP3 small subunit processome component)
- VAT1 (vesicle amine transport 1)
- VLDLR (very low density lipoprotein receptor)
- VPS35 (VPS35 retromer complex component)
- YAP1 (Yes1 associated transcriptional regulator)
- ZNF703 (zinc finger protein 703)

Targets supported by HITS-CLIP, qCLASH (35):
- GAREM1 (GRB2 associated regulator of MAPK1 subtype 1)
- FOXC1 (forkhead box C1)
- NCEH1 (neutral cholesterol ester hydrolase 1)
- TGFA (transforming growth factor alpha)
- DLAT (dihydrolipoamide S-acetyltransferase)
- FHOD1 (formin homology 2 domain containing 1)
- RAMACL (RNA guanine-7 methyltransferase activating subunit like)
- HADH (hydroxyacyl-CoA dehydrogenase)
- CLPX (caseinolytic mitochondrial matrix peptidase chaperone subunit X)
- YWHAE (tyrosine 3-monooxygenase/tryptophan 5-monooxygenase activation protein epsilon)
- GLUD1 (glutamate dehydrogenase 1)
- PRKCA (protein kinase C alpha)
- CNP (2',3'-cyclic nucleotide 3' phosphodiesterase)
- GNA13 (G protein subunit alpha 13)
- PDCD11 (programmed cell death 11)
- C6orf120 (chromosome 6 open reading frame 120)
- AP2S1 (adaptor related protein complex 2 subunit sigma 1)
- RPL11 (ribosomal protein L11)
- COIL (coilin)
- TIMM17A (translocase of inner mitochondrial membrane 17A)
- TIMM23 (translocase of inner mitochondrial membrane 23)
- EIF4B (eukaryotic translation initiation factor 4B)
- TPM4 (tropomyosin 4)
- SMARCC2 (SWI/SNF related BAF chromatin remodeling complex subunit C2)
- RNF7 (ring finger protein 7)
- PSMB2 (proteasome 20S subunit beta 2)
- RPS8 (ribosomal protein S8)
- DCUN1D5 (defective in cullin neddylation 1 domain containing 5)
- NKX2-3 (NK2 homeobox 3)
- OGA (O-GlcNAcase)
- SEC22B (SEC22 homolog B, vesicle trafficking protein)
- HNRNPAB (heterogeneous nuclear ribonucleoprotein A/B)
- SLC50A1 (solute carrier family 50 member 1)
- ARL4C (ARF like GTPase 4C)
- MTMR14 (myotubularin related protein 14)

Targets supported by Luciferase Reporter Assay, PAR-CLIP (1):
- TCF4 (transcription factor 4)

Targets supported by PAR-CLIP (1109):
AAGAB, ABCA12, ABCB9, ABCF1, ABHD17C, ABHD5, ABHD6, ABLIM1, ACTA2, ACTL6A, ACTR1A, ADA, ADAM15, ADAM8, ADAMTS16, ADCY7, ADD2, ADGRL1, ADISSP, ADRM1, AEN, AGAP3, AGFG2, AHNAK, AHR,
AHSA1, AICDA, AIDA, AK2, AKIRIN2, AKNA, AKT3, ALDH3A2, ALG13, ALKBH3, ALPK2, ALS2, AMFR, AMMECR1, ANAPC15, ANAPC16, ANKEF1, ANKFY1, ANKRD11, ANKRD27, ANKRD36C, ANKRD46, ANO1, ANO5, ANP32B,
AOC3, AP1S3, AP4S1, AP5S1, APBB3, APEX2, AR, ARAP3, ARF5, ARHGAP17, ARHGAP28, ARHGEF18, ARHGEF4, ARID3A, ARL2BP, ARL6IP1, ARMCX2, ARMH3, ARPC1A, ARPC5, ASB9, ASIC3, ASNSD1, ASPHD1, ATAT1,
ATF4, ATG5, ATL2, ATOSA, ATP10D, ATP13A3, ATP5IF1, ATP6V1E2, ATXN3, ATXN7-1, AURKAIP1, AZIN1, B4GALT1, B4GALT3, B4GALT5, BACE1, BACE2, BACH1, BAG5, BASP1, BAX, BCAM, BCAP31, BCAS4, BCCIP,
BCL3, BCORL1, BEND4, BET1L, BIVM, BLCAP, BLOC1S2, BLOC1S3, BLOC1S6, BMP2, BMPR1A, BRMS1L, BSCL2, BSPRY, BST2, BTBD2, BTN3A2, BZW2, C11orf58, C15orf40, C19orf47, C1GALT1, C1orf116, C1orf174, C1RL,
C8orf33, CAAP1, CACNA2D4, CALM1, CAMK1, CAPNS1, CASP2, CASP7, CASP8, CASP8AP2, CAV2, CBFB, CBR4, CC2D1A, CCDC178, CCDC43, CCDC82, CCN1, CCN3, CCNG2, CCNL1, CCNY, CD226, CD274, CD276,
CD86, CDC25B, CDC40, CDC42EP3, CDCA5, CDCP1, CDH3, CDK4, CDKN1B, CELF2, CENPE, CENPH, CEP250, CEP95, CFAP97, CGGBP1, CHAMP1, CHIC1, CHORDC1, CHRM2, CHRNA10, CHST9, CIDEC, CIRBP, CLASRP,
CLDN11, CLDN12, CLDN4, CLDND1, CLEC2D, CLINT1, CLMN, CLMP, CLN6, CLN8, CLSPN, CLTA, CLUH, CNNM3, CNOT3, CNOT4, CNTROB, COG8, COL9A1, COMMD2, COMMD4, COMMD8, COPE, COPS5, COPZ1,
CPSF1, CPT1A, CRAMP1, CRCP, CREBZF, CRK, CRLF1, CSF1, CSK, CSNK2A2, CTBP1, CTDSP1, CTNNA1, CTNNBL1, CTPS1, CTSC, CUTC, CUZD1, CXADR, CXXC1, CYB561, CYBA, CYP19A1, CYP26B1, CYTH3,
DALRD3, DAXX, DAZAP2, DAZL, DBI, DBNDD1, DCPS, DCUN1D2, DCUN1D3, DDX10, DDX19A, DDX31, DDX47, DDX59, DEF8, DEGS1, DESI2, DHDDS, DHRS12, DHX16, DIDO1, DIPK2A, DIS3L2, DKC1, DLK1,
DLL4, DMPK, DMTF1, DNAAF5, DNAH10, DNAH14, DNAH3, DNAJB6, DNASE2, DNM2, DNMBP, DOT1L, DPH6, DPP9, DPPA4, DPY30, DRAM2, DSC3, DUS1L, DUS2, DUSP12, DUSP16, DUSP22, DUSP28, DUSP3,
DUSP4, DVL1, ECH1, EDEM2, EDRF1, EEF1D, EFCAB14, EFTUD2, EHF, EIF2AK2, EIF2B1, EIF3B, EIF3D, EIF6, ELF4, ELK1, ELK4, ELMO1, ELOC, ELP5, EMC7, EMG1, EML3, EN2, ENSA,
ENSG00000260836, ENSG00000284292, ENSG00000285304, ENTR1, EPDR1, EPHA2, EPHB4, EPSTI1, ERI1, ERICH1, ESCO2, ESD, ESPL1, ESRRA, ESYT1, ETV5, EXPH5, F2R, FADD, FADS2, FAM110B, FAM110C, FAM120AOS, FAM20A, FAM216A,
FAM43A, FAM53C, FAM76B, FAN1, FANCG, FARP2, FASTKD5, FBXO25, FBXO3, FCHO1, FCHSD1, FCMR, FERMT2, FGFR4, FGFRL1, FHDC1, FICD, FIGN, FKBP10, FKBP8, FMNL1, FNBP1, FOXO4, FRAS1, FRMD4B,
FTH1, FTSJ1, FXR1, FYCO1, GABPB2, GADD45A, GADD45GIP1, GALNT11, GALNTL6, GAREM2, GARRE1, GBP1, GCC1, GCFC2, GCM1, GCNA, GCNT2, GDI1, GDI2, GEN1, GINS1, GJB3, GLE1, GMEB1, GNA12,
GNAS, GNL2, GNPDA1, GOLGA8B, GOLM1, GOT1, GPAT4, GPN3, GPR15, GRAMD4, GRK4, GRPEL1, GSE1, GSTO2, GTF2E2, GTF2F1, GTF3A, GTF3C2, GTSF1, GYS1, H2BC15, H3-3B, H3C15, H4C5, HAND1,
HAND2, HAS3, HBS1L, HDAC5, HDGFL2, HELZ2, HHEX, HIRA, HJURP, HLX, HM13, HMCES, HMG20B, HMGA1, HMGXB4, HMX3, HNF1B, HNRNPH1, HNRNPL, HNRNPU, HOMER2, HOXA13, HOXA9, HOXB4, HOXB6,
HOXB7, HSD17B11, HSF2, HSH2D, HSPB1, HSPE1-MOB4, HYCC1, ICAM5, ICOSLG, IDE, IDO1, IER3, IFIT3, IFNAR1, IGBP1, IGF2, IGF2BP2, IKBIP, IKZF3, IL21R, IL2RB, IL4R, IL7, IL7R, ILF2,
IMPA2, INAVA, ING5, INHBA, INHBE, INSR, IQCE, IRAK1, IRAK1BP1, IRAK2, IRF3, ITGA3, ITGA4, ITGB1, ITGB7, ITPRIP, JAG2, JCAD, JMJD8, JRKL, KAT7, KCNB1, KCNC4, KCNMA1, KCTD2,
KCTD7, KDELR2, KDM1A, KEL, KHDC4, KHDRBS1, KHSRP, KIAA0930, KIAA1143, KIF13A, KIF22, KIF2C, KIFBP, KIFC1, KIRREL1, KLC1, KLF13, KLHL28, KLK4, KRABD5, KRCC1, KRT12, KRT7, KTI12, KYAT3,
LAD1, LAMA1, LAMB3, LAMTOR5, LCN2, LDHB, LHX4, LILRB1, LIN28A, LIN28B, LIPT2, LLGL2, LMNB2, LOC114841035, LONRF3, LPCAT4, LPIN1, LRATD2, LRRC8A, LRRC8C, LSM3, LY6E, LYSET, MAFF, MAGEA4,
MAGEL2, MAN1A1, MAP1LC3B2, MAP2K3, MAP3K14, MAP3K15, MAP3K4, MB, MBD4, MC1R, MCOLN2, MDC1, MDH2, MDM4, MEAK7, MECP2, MED8, MEGF11, MEI1, MEIS3, MEPCE, MEST, METTL13, METTL21A, MFSD1,
MGAT1, MGLL, MGST1, MIB1, MICOS10, MIDEAS, MIDN, MLF2, MLLT1, MLST8, MMAA, MMRN1, MORC4, MORN2, MOSMO, MPHOSPH6, MPP7, MPZL1, MRPL15, MRPL19, MRPL24, MRPL37, MRPL44, MRPL51, MRPL58,
MRPS12, MRPS18B, MRPS33, MRPS5, MRPS6, MSMP, MSN, MT2A, MTCH1, MTERF3, MTFMT, MTHFR, MTMR1, MUC3A, MUC5B, MX1, MYH1, MYO19, MYO9B, MYSM1, NACC1, NACC2, NAE1, NAGA, NAPG,
NAT14, NCAPH2, NCOA4, NCOR2, NCSTN, NDC80, NDN, NDRG1, NDST1, NDUFA2, NDUFA6, NDUFB11, NDUFB2, NDUFS2, NDUFS7, NDUFV3, NECTIN1, NECTIN3, NEK2, NELFB, NEU3, NFKB1, NGRN, NHSL1, NIF3L1,
NIT2, NKIRAS2, NLE1, NLRP10, NMU, NOB1, NOL7, NOMO3, NOPCHAP1, NPBWR1, NQO1, NR1H2, NR2F2, NR2F6, NR5A2, NRDE2, NREP, NSFL1C, NSL1, NT5C3B, NTPCR, NUCB1, NUCLEOLIN, NUDT21, NUMA1,
NUP214, NUP42, NUP54, NUPR1, OAS3, OPA3, OR51B2, OSGIN2, OSTM1, P3H2, PABIR1, PACS2, PALM2, PAN2, PAQR4, PAQR7, PARD6B, PARP1, PARP9, PBX1, PCGF1, PCLAF, PCMT1, PCNX2, PCSK1,
PCSK6, PCTP, PDP1, PDP2, PFDN1, PFDN2, PFDN4, PFN1, PHB2, PHF10, PHLDA3, PI4KB, PIGM, PIGO, PIK3C2A, PILRB, PITPNM1, PKP1, PLAC8, PLAUR, PLCB3, PLCL2, PLCXD2, PLEKHD1, PLEKHJ1,
PLEKHO1, PLK1, PLPP3, PLPP6, PLTP, PMM2, PMP22, POGLUT3, POLR2A, POLR3F, POLRMT, POPDC2, POU2AF1, PPAN, PPAN-P2RY11, PPARGC1A, PPCS, PPFIA3, PPID, PPM1B, PPP1R26, PPP1R7, PPP2R1B, PPP6R1, PPT1,
PPWD1, PRDM15, PRIM2, PRKCSH, PRLHR, PRMT1, PRR12, PRSS21, PRSS23, PRSS8, PRXL2B, PSMB9, PSMD13, PSMF1, PSPH, PSRC1, PTCD2, PTMA, PTPN2, PTPN22, PTTG1IP, PUS3, PUS7, PUS7L, PWP2,
PXDN, PYCR3, PYGL, RAB11A, RAB14, RAB29, RAB35, RAB3A, RABL6, RAD9A, RAET1L, RAG1, RALBP1, RANBP1, RAPH1, RASSF8, RAVER1, RBM33, RBM6, RBMX, RBPJ, RCE1, RCSD1, RECQL4, RERE,
REST, RFK, RFLNB, RGS2, RHOBTB3, RHOQ, RIMKLB, RIT1, RLIG1, RNF111, RNF123, RNF213, RNF220, RNF38, RNF41, RP1, RPAP3, RPH3AL, RPL10, RPL13, RPL13A, RPL15, RPL22, RPL26L1, RPL29,
RPL37A, RPLP0, RPP30, RPRD1B, RPS12, RPS13, RPS21, RPS23, RPS29, RPS4X, RPS6KA6, RPS9, RRM2B, RRN3, RRP9, RTL8A, RTN4, RUNDC1, RUSC1, RUSC2, RXRA, S100A11, SACS, SALL3, SAMD4B,
SAMD9L, SAR1B, SART1, SASS6, SATB2, SBF1, SBK1, SBNO2, SCO1, SDHC, SEC13, SEC23IP, SEC61A1, SEC62, SECTM1, SEL1L2, SELENOI, SEMA3A, SEMA4F, SEPTIN6, SEPTIN8, SERF2, SERINC5, SERPINA1, SERTAD2,
SETD3, SETD7, SEZ6L2, SF3B2, SF3B5, SFT2D1, SGPL1, SH2B1, SH3RF1, SHC1, SHISA6, SHISAL1, SHKBP1, SHPK, SHQ1, SHROOM3, SIX3, SKIC2, SLAMF1, SLBP, SLC10A3, SLC10A4, SLC16A10, SLC19A2, SLC24A1,
SLC25A12, SLC25A38, SLC29A4, SLC35E2A, SLC35E2B, SLC35G1, SLC37A3, SLC39A10, SLC39A14, SLC39A7, SLC39A8, SLC46A1, SLC48A1, SLC52A1, SLC68A1, SLCO6A1, SMCO4, SMG5, SMIM10, SMIM15, SMIM20, SMIM3, SNRNP48, SNRPA, SNRPD3,
SNX16, SNX5, SPATA13, SPICE1, SPTSSA, SREBF1, SRF, SRP19, SRP72, SSBP1, SSR1, ST14, ST6GALNAC6, STAG2, STAT2, STING1, STK35, STMN3, STX11, SUFU, SUMF1, SUMO1, SYNPO, SYT7, SYVN1,
SZRD1, TAF1D, TAF9, TAGLN2, TARBP2, TARDBP, TATDN1, TBC1D25, TCF19, TCF20, TDP1, TENT5A, TENT5B, TEP1, TES, TET1, TEX10, TEX19, TEX30, TEX9, TFAM, TFAP2A, TFR2, TGFBI, THAP5,
THOC3, THRA, THUMPD1, TIAM2, TIMM8A, TIMP4, TIPE1, TIPIN, TJAP1, TJP2, TLE1, TLE5, TLL1, TLR3, TMED1, TMED7-TICAM2, TMEM129, TMEM135, TMEM161A, TMEM200B, TMEM223, TMEM260, TMEM265, TMEM63B, TMEM64,
TMEM69, TMEM94, TMEM97, TNFRSF13B, TNFSF9, TNIP1, TNRC6A, TOMM40, TOMM40L, TOP1MT, TOR1A, TP73, TPBG, TPD52, TPD52L1, TPRKB, TRAF4, TRIM5, TRIM72, TRIR, TRMU, TRPC6, TRPM8, TSEN54, TSG101,
TSN, TSPAN3, TSPAN7, TSSK6, TTC17, TTC31, TTC39A, TTK, TTLL12, TUBA1C, TUBA4B, TUBD1, TUFM, TWNK, U2AF2, UAP1L1, UBE2D1, UBE2D3, UBIAD1, UBQLN4, UBTD2, UCK2, UFL1, UHMK1, UNC119,
UNC50, URM1, USP10, USP13, USP36, USP46, USP54, UST, UTP18, VARS2, VBP1, VCF1, VCL, VGLL4, VIPAS39, VPS51, VRK3, WDHD1, WDR37, WDR82, WLS, WNT7B, WWC3, XYLT2, YAE1,
YARS1, ZBED5, ZBTB38, ZC3HC1, ZDHHC6, ZFP3, ZFP82, ZFP90, ZIC2, ZMYM1, ZNF12, ZNF197, ZNF208, ZNF214, ZNF217, ZNF229, ZNF257, ZNF263, ZNF320, ZNF324B, ZNF33A, ZNF33B, ZNF346, ZNF395, ZNF470,
ZNF483, ZNF486, ZNF526, ZNF536, ZNF548, ZNF551, ZNF559, ZNF568, ZNF580, ZNF596, ZNF597, ZNF618, ZNF620, ZNF621, ZNF641, ZNF687, ZNF697, ZNF714, ZNF717, ZNF728, ZNF730, ZNF737, ZNF771, ZNF772, ZNF778,
ZNF790, ZNF793, ZNF800, ZNF85, ZNF91, ZSCAN12, ZSWIM5, ZUP1, ZXDA

Targets supported by PAR-CLIP, qCLASH (16):
- GPATCH2 (G-patch domain containing 2)
- RBM8A (RNA binding motif protein 8A)
- MAPKAPK2 (MAPK activated protein kinase 2)
- TP53I3 (tumor protein p53 inducible protein 3)
- ALDH1A3 (aldehyde dehydrogenase 1 family member A3)
- MTAP (methylthioadenosine phosphorylase)
- EIF4A3 (eukaryotic translation initiation factor 4A3)
- HMGB2 (high mobility group box 2)
- EIF5A (eukaryotic translation initiation factor 5A)
- SSH1 (slingshot protein phosphatase 1)
- SELENOS (selenoprotein S)
- PLK2 (polo like kinase 2)
- PDXDC1 (pyridoxal dependent decarboxylase domain containing 1)
- SPCS1 (signal peptidase complex subunit 1)
- AKAP8 (A-kinase anchoring protein 8)
- VARS1 (valyl-tRNA synthetase 1)

Targets supported by TRAP (1):
- MYC (MYC proto-oncogene, bHLH transcription factor)

Targets supported by qCLASH (41):
- HPS3 (HPS3 biogenesis of lysosomal organelles complex 2 subunit 1)
- ZBTB35 (zinc finger and BTB domain containing 35)
- UQCRC1 (ubiquinol-cytochrome c reductase core protein 1)
- HIC1 (HIC ZBTB transcriptional repressor 1)
- MAGIX (MAGI family member, X-linked)
- TMEM256-PLSCR3 (TMEM256-PLSCR3 readthrough (NMD candidate))
- GPX4 (glutathione peroxidase 4)
- CTC1 (CST telomere replication complex component 1)
- SHISA2 (shisa family member 2)
- MT-ATP6 (mitochondrially encoded ATP synthase 6)
- APEX1 (apurinic/apyrimidinic endodeoxyribonuclease 1)
- RPS28 (ribosomal protein S28)
- F8A3 (coagulation factor VIII associated 3)
- F8A2 (coagulation factor VIII associated 2)
- TUBB4B (tubulin beta 4B class IVb)
- EPAS1 (endothelial PAS domain protein 1)
- TONSL (tonsoku like, DNA repair protein)
- CASP4 (caspase 4)
- H2BC8 (H2B clustered histone 8)
- MOXD1 (monooxygenase DBH like 1)
- NUTM2D (NUT family member 2D)
- RPS24 (ribosomal protein S24)
- RRM1 (ribonucleotide reductase catalytic subunit M1)
- H4C3 (H4 clustered histone 3)
- VAT1L (vesicle amine transport 1 like)
- PLCG2 (phospholipase C gamma 2)
- LENG1 (leukocyte receptor cluster member 1)
- GOLGA8J (golgin A8 family member J)
- LSM4 (LSM4 homolog, U6 small nuclear RNA and mRNA degradation associated)
- TRPC4AP (transient receptor potential cation channel subfamily C member 4 associated protein)
- GTPBP4 (GTP binding protein 4)
- DTWD2 (DTW motif tRNA-uridine aminocarboxypropyltransferase 2)
- TAF5 (TATA-box binding protein associated factor 5)
- UFSP2 (UFM1 specific peptidase 2)
- UQCC2 (ubiquinol-cytochrome c reductase complex assembly factor 2)
- NDUFV2 (NADH:ubiquinone oxidoreductase core subunit V2)
- ARMC7 (armadillo repeat containing 7)
- RPL8 (ribosomal protein L8)
- EMD (emerin)
- CNN2 (calponin 2)
- NSMF (NMDA receptor synaptonuclear signaling and neuronal migration factor)
